Transcription factor: PURB (purine rich element binding protein B)
Species: Homo sapiens
Database: ChEA3 tissue library, breast
Content: genes co-expressed with the factor in samples of this tissue

Co-expressed genes (300):
GTF3C4, PUM2, HUWE1, ARFGEF2, H2AZ2, GTF2I, ADNP, SLC39A9, GTF2A1, HNRNPU, JADE3, ASXL2, DICER1, RBAK, QSER1, CCDC6, ZBTB21, GXYLT1, PAPOLA, PPP2R5E, WAPL, FBXW2, PLEKHA8, BAG5, CDK13,
NR2C2, RBM12B, GSE1, LARP4B, LMBRD2, LTN1, PMS2, AP1G1, ZMYND11, PAK2, FAM199X, PTBP3, TM9SF3, FIGNL1, ARFGEF1, FKTN, ZBTB41, XPO1, LRPPRC, SCYL2, ANKIB1, NEMP1, ZNF507, ZNF12, UBE4A,
RC3H2, PDIK1L, RBM12, HOOK1, TMED10, ICE1, NPEPPS, VAPB, SMG1, SUCO, CNOT1, GSK3B, DDI2, BAZ1B, STRN, TFRC, ANKRD18EP, SCRN1, CCP110, ZNF664, EPM2AIP1, LMTK2, DNAJC13, DHTKD1, PRR14L,
LARP4, SLC9A2, USP7, NUP153, STRBP, USP34, NF1, ZNF138, OTUD6B, NSF, PCYT1A, UHMK1, RAB14, RAD23B, KDELR2, IPMK, MBTPS2, STAU1, FBXO45, NCBP2, ACAP2, CELF1, ERI2, CDC50B, CANX,
AKAP11, BCLAF1, SEL1L, NUFIP2, HECTD1, TRRAP, RTN3, CUL3, YTHDF3, PRKCI, SMG7, ZCCHC14, ZNF398, MFN1, IREB2, KLHDC10, ZDHHC23, SYNCRIP, ZBTB26, TOP2B, FYTTD1, ATXN1L, CLOCK, RAB22A, UBR3,
SOCS4, CAND1, TM9SF2, GSPT1, ARHGAP35, DENND11, MON2, ZBTB6, TMBIM6, GPR107, SNRNP200, ZNF322, SPTLC2, SP1, RABGAP1, DIDO1, SLC38A1, CBX5, DPP8, SNX13, ZBTB5, ZBTB33, CMTR2, AGGF1, NSUN7,
IPO8, HLTF, POLA1, GID8, RBM27, SFPQ, NCAM2, AP1AR, PIK3R3, HNRNPA2B1, SPIN4, WASL, TAOK1, NSD1, BTBD7, MAP3K2, ZMYM4, WDR26, BLTP3B, CAPRIN1, PANK3, STARD7, DDX6, GMCL1, SOS1,
ZC3H11A, GGCT, SLC25A36, EIF4EBP2, USP13, ANKRD61, ATMIN, SPOPL, YWHAG, RIMOC1, SUDS3, SYNJ2BP, ZFP91, CCNJ, CKAP5, LARP1, TMPO, AC069282.6, ATR, MIER3, NAPEPLD, TOPBP1, PRKDC, GPR160, HELZ,
CCDC47, PLS1, CNOT6, FAM168A, NUP160, MTFR1, CDH1, ATG2B, ZBTB44, CCDC121, PARG, LRRC58, SPIN1, CMTM4, SPIN3, MYEF2, GNPNAT1, VPS41, DCAF7, ZBTB10, TFAP2C, MATR3, ZNF518A, PIK3R4, RALGAPA1,
TMEM260, AFTPH, PTGES3, ZNF680, RP11-73B2.6, NIPBL, CHUK, ZFP62, UBP1, PRRC2B, MTMR1, TMEM87B, IQCE, CCNT2, PREPL, SELENOI, EIF5, AP5M1, DHX36, TASOR2, FAM91A1, CCNT1, LATS1, PHTF2, ATXN7L3B,
TAF9B, ZFP3, AFF4, CEP192, RALGPS2, GTF2IP4, ARHGEF35, YLPM1, WDFY3, SUZ12, CILK1, FAM217B, CDV3, ACBD5, AREL1, DLG1, GEN1, NUDT12, VEZF1, DCP2, TRAPPC10, MPP7, CLTC, GFM1, AMZ1,
MAP3K7, DYRK2, BIRC6, SET, GMPS, SCAF8, ZHX1, MED13L, RNMT, ZNF107, SEPHS2, ATAD2, SP3, KITLG, PSMD5, RP11-458F8.1, DYNLL2, CBLL1, DPY19L4, ATP13A3, HNRNPF, MSX2, KPNA1, PPP1R15B, MIB1
